gallbladder inflammation
Mus musculus, Mouse Genome Informatics, Mammalian Phenotype annotations of single-gene genotypes

local accumulation of fluid, plasma proteins, and leukocytes in the gall bladder

Identifier: MP:0003251
Synonyms: gall bladder inflammation
Parent terms: is a increased inflammatory response; is a abnormal gallbladder physiology

Genes whose perturbation gives this phenotype (3):
- Cftr (CF transmembrane conductance regulator): Cftr<tm3Hgu>/Cftr<tm3Hgu> PMID:8605891
- Sox17 (SRY (sex determining region Y)-box 17): Sox17<tm1Ysk>/Sox17<+> PMID:28432216
- Lpo (lactoperoxidase): Lpo<em1Zlu>/Lpo<em1Zlu> PMID:34127712
